# protein localization to cell surface (GO:0034394)

Organism: Danio rerio
Source: FishEnrichr library GO Biological Process GeneRIF Predicted zscore
Set type: genes predicted for the term from their co-expression with genes already linked to it

Genes (67):
- atf6 (activating transcription factor 6)
- canx (calnexin)
- cdc14aa (cell division cycle 14Aa)
- clu (clusterin)
- cntn1b (contactin 1b)
- col18a1a (collagen type XVIII alpha 1 chain a)
- crb1 (crumbs cell polarity complex component 1)
- dusp6 (dual specificity phosphatase 6)
- ednraa (endothelin receptor type Aa)
- elovl4b (ELOVL fatty acid elongase 4b)
- epha4a (eph receptor A4a)
- fbn3 (fibrillin 3)
- fezf2 (FEZ family zinc finger 2)
- fgfr2 (fibroblast growth factor receptor 2)
- foxo4 (forkhead box O4)
- gatd3l (glutamine amidotransferase class 1 domain containing 3, like)
- gja1b (gap junction protein alpha 1b)
- gli2a (GLI family zinc finger 2a)
- gna13a (G protein subunit alpha 13a)
- gsk3ba (glycogen synthase kinase 3 beta, genome duplicate a)
- guca1ab.1 (guanylate cyclase activator 1Ab.1)
- hs3st3l (heparan sulfate (glucosamine) 3-O-sulfotransferase 3-like)
- hspg2 (heparan sulfate proteoglycan 2)
- il6st (interleukin 6 cytokine family signal transduce)
- inhbb (inhibin subunit beta B)
- jam3b (junctional adhesion molecule 3b)
- kitlga (kit ligand a)
- lhx4 (LIM homeobox 4)
- lrp2a (low density lipoprotein receptor-related protein 2a)
- macf1a (microtubule actin crosslinking factor 1a)
- mdka (midkine a)
- mmp15b (matrix metallopeptidase 15b)
- musk (muscle, skeletal, receptor tyrosine kinase)
- myh10 (myosin, heavy chain 10, non-muscle)
- myo18aa (myosin XVIIIAa)
- ndrg1b (N-myc downstream regulated 1b)
- ndrg4 (NDRG family member 4)
- notch3 (notch receptor 3)
- opn1lw1 (opsin 1 (cone pigments), long-wave-sensitive, 1)
- opn4.1 (opsin 4.1)
- pals1a (protein associated with LIN7 1, MAGUK p55 family member a)
- pax6a (paired box 6a)
- pax6b (paired box 6b)
- pde6c (phosphodiesterase 6C, cGMP-specific, cone, alpha prime)
- pdgfra (platelet-derived growth factor receptor, alpha polypeptide)
- pdgfrb (platelet-derived growth factor receptor, beta polypeptide)
- pdha1b (pyruvate dehydrogenase E1 subunit alpha 1b)
- pkd2 (polycystic kidney disease 2)
- quob (quattro b)
- rbp3 (retinol binding protein 3)
- rho (rhodopsin)
- rhol (rhodopsin, like)
- s1pr1 (sphingosine-1-phosphate receptor 1)
- six3b (SIX homeobox 3b)
- six7 (SIX homeobox 7)
- slc6a9 (solute carrier family 6 member 9)
- sox5 (SRY-box transcription factor 5)
- sox9a (SRY-box transcription factor 9a)
- spns2 (SPNS lysolipid transporter 2, sphingosine-1-phosphate)
- sptan1 (spectrin alpha, non-erythrocytic 1)
- srgap2 (SLIT-ROBO Rho GTPase activating protein 2)
- tbx2b (T-box transcription factor 2b)
- unc119a1 (unc-119 lipid binding chaperone a1)
- vclb (vinculin b)
- zbtb4 (zinc finger and BTB domain containing 4)
- zeb1b (zinc finger E-box binding homeobox 1b)
- znf385c (zinc finger protein 385C)
